Organism: Rattus norvegicus
Source: Rat Genome Database disease ontology annotations
Evidence codes: ISO sequence orthology

Genes annotated directly (3):
- Cav3 (caveolin 3): ISO from CTD PMID:21082655
- Oxtr (oxytocin receptor): ISO from CTD PMID:21082655
- Srgap3 (SLIT-ROBO Rho GTPase activating protein 3): ISO from CTD PMID:21082655

Disease: Chromosome 3, Monosomy 3p25
Identifier: DOID:9003129
Synonyms: Deletion 3p25; Monosomy 3p25
Parent terms: is a Chromosome Deletion
